Disease: autoimmune lymphoproliferative syndrome type 2B
Species: Mus musculus
Database: Alliance of Genome Resources disease annotations
Description: An autoimmune lymphoproliferative syndrome that has material basis in homozygous mutation in the CASP8 gene on chromosome 2q33.
Identifier: DOID:0110116
Synonyms: ALPS2B; ALPS with recurrent viral infections; autoimmune lymphoproliferative syndrome type 2B (ALPS2B); autoimmune lymphoproliferative syndrome, type IIB; autoimmune lymphoproliferative syndrome with recurrent viral infections; caspase 8 deficiencies
Parent terms: is a autosomal recessive disease; is a autoimmune lymphoproliferative syndrome
Evidence codes: IEA electronic annotation; TAS traceable author statement

Associated genes (1):
- Casp8 (caspase 8): implicated, TAS (Casp8<tm1Raz>) PMID:16157684 | implicated via orthology, IEA based on CASP8 (Hsa)
